beta-adrenergic receptor kinase activity
Rattus norvegicus, Gene Ontology annotations

Catalysis of the reaction: [beta-adrenergic receptor] + ATP = [beta-adrenergic receptor]-phosphate + ADP + H+.

Identifier: GO:0047696
Parent terms: is a protein kinase activity
Aspect: molecular function
Evidence codes: IDA direct assay; IEA electronic annotation; ISO sequence orthology

Genes annotated directly (4):
- Grk5 (G protein-coupled receptor kinase 5): enables, ISO
- Grk3 (G protein-coupled receptor kinase 3): enables, IDA PMID:1403099; IEA
- Grk6 (G protein-coupled receptor kinase 6): enables, ISO
- Grk2 (G protein-coupled receptor kinase 2): enables, IDA PMID:1403099; IEA; ISO
